microRNA set: negative regulation of ATP-dependent activity (GO:0032780)
Species: Homo sapiens
Database: miEAA, GO Annotations indirect mature

microRNAs (172):
hsa-let-7b-5p, hsa-miR-100-5p, hsa-miR-101-5p, hsa-miR-106a-5p, hsa-miR-106b-5p, hsa-miR-1233-5p, hsa-miR-124-3p, hsa-miR-1253, hsa-miR-126-5p, hsa-miR-1273h-5p, hsa-miR-128-3p, hsa-miR-1298-5p, hsa-miR-1304-3p, hsa-miR-1307-3p, hsa-miR-130a-3p, hsa-miR-130b-3p, hsa-miR-1343-3p, hsa-miR-147a, hsa-miR-149-3p, hsa-miR-155-5p, hsa-miR-16-2-3p, hsa-miR-16-5p, hsa-miR-17-5p, hsa-miR-193a-3p, hsa-miR-193b-3p,
hsa-miR-195-3p, hsa-miR-20a-5p, hsa-miR-20b-5p, hsa-miR-21-5p, hsa-miR-214-3p, hsa-miR-216a-3p, hsa-miR-2276-3p, hsa-miR-23a-3p, hsa-miR-26b-5p, hsa-miR-27a-3p, hsa-miR-27b-3p, hsa-miR-301a-3p, hsa-miR-301b-3p, hsa-miR-30b-3p, hsa-miR-30b-5p, hsa-miR-3156-5p, hsa-miR-3191-5p, hsa-miR-3194-3p, hsa-miR-3198, hsa-miR-32-3p, hsa-miR-32-5p, hsa-miR-320a-3p, hsa-miR-324-3p, hsa-miR-331-3p, hsa-miR-335-5p,
hsa-miR-338-5p, hsa-miR-3609, hsa-miR-3664-5p, hsa-miR-3666, hsa-miR-3681-3p, hsa-miR-3689a-3p, hsa-miR-3689b-3p, hsa-miR-3689c, hsa-miR-375-3p, hsa-miR-3911, hsa-miR-412-3p, hsa-miR-4284, hsa-miR-4294, hsa-miR-4295, hsa-miR-4309, hsa-miR-4438, hsa-miR-4476, hsa-miR-4477a, hsa-miR-4503, hsa-miR-451a, hsa-miR-454-3p, hsa-miR-4638-5p, hsa-miR-4639-3p, hsa-miR-4653-3p, hsa-miR-4662a-3p,
hsa-miR-4668-5p, hsa-miR-4678, hsa-miR-4695-3p, hsa-miR-4728-5p, hsa-miR-4733-5p, hsa-miR-4743-3p, hsa-miR-4768-5p, hsa-miR-4778-5p, hsa-miR-4781-5p, hsa-miR-4795-3p, hsa-miR-4796-3p, hsa-miR-488-3p, hsa-miR-489-3p, hsa-miR-5001-3p, hsa-miR-5007-5p, hsa-miR-500a-5p, hsa-miR-501-5p, hsa-miR-5010-3p, hsa-miR-513a-5p, hsa-miR-513b-3p, hsa-miR-519a-3p, hsa-miR-519b-3p, hsa-miR-519c-3p, hsa-miR-519d-3p, hsa-miR-526b-3p,
hsa-miR-526b-5p, hsa-miR-541-3p, hsa-miR-548ah-5p, hsa-miR-548m, hsa-miR-548p, hsa-miR-548u, hsa-miR-5681a, hsa-miR-5693, hsa-miR-5698, hsa-miR-574-5p, hsa-miR-577, hsa-miR-578, hsa-miR-580-3p, hsa-miR-615-3p, hsa-miR-625-5p, hsa-miR-644a, hsa-miR-6499-3p, hsa-miR-654-5p, hsa-miR-660-3p, hsa-miR-665, hsa-miR-671-5p, hsa-miR-6722-5p, hsa-miR-6728-3p, hsa-miR-6730-5p, hsa-miR-6740-3p,
hsa-miR-6741-3p, hsa-miR-6742-3p, hsa-miR-6754-3p, hsa-miR-6769a-5p, hsa-miR-6769b-5p, hsa-miR-6770-5p, hsa-miR-6778-3p, hsa-miR-6778-5p, hsa-miR-6779-5p, hsa-miR-6780a-5p, hsa-miR-6783-3p, hsa-miR-6785-5p, hsa-miR-6787-3p, hsa-miR-6791-3p, hsa-miR-6792-5p, hsa-miR-6794-3p, hsa-miR-6796-3p, hsa-miR-6799-5p, hsa-miR-6809-3p, hsa-miR-6817-3p, hsa-miR-6818-5p, hsa-miR-6829-3p, hsa-miR-6833-3p, hsa-miR-6836-3p, hsa-miR-6837-3p,
hsa-miR-6845-3p, hsa-miR-6852-5p, hsa-miR-6867-5p, hsa-miR-6873-3p, hsa-miR-6876-5p, hsa-miR-6883-5p, hsa-miR-6890-3p, hsa-miR-7-5p, hsa-miR-7106-5p, hsa-miR-7110-3p, hsa-miR-7161-5p, hsa-miR-744-5p, hsa-miR-766-5p, hsa-miR-8087, hsa-miR-92a-2-5p, hsa-miR-92a-3p, hsa-miR-92b-3p, hsa-miR-93-3p, hsa-miR-93-5p, hsa-miR-939-3p, hsa-miR-942-5p, hsa-miR-98-5p
